iris coloboma
Homo sapiens, Harmonizome dataset HPO Gene-Disease Associations

A coloboma of the iris. (Human Phenotype Ontology, HP_0000612)

Link: http://compbio.charite.de/hpoweb/showterm?id=HP:0000612
Set type: phenotype
Association: gene-phenotype associations by mapping disease genes to disease phenotypes
Measurement: association by data aggregation

Genes (110):
- AAAS (aladin WD repeat nucleoporin)
- ABCB6 (ATP binding cassette subfamily B member 6 (LAN blood group))
- ACTB (actin beta)
- ACTG1 (actin gamma 1)
- AHI1 (Abelson helper integration site 1)
- ALG2 (ALG2 alpha-1,3/1,6-mannosyltransferase)
- ALG3 (ALG3 alpha-1,3- mannosyltransferase)
- ANK1 (ankyrin 1)
- ARL13B (ARF like GTPase 13B)
- ATOH7 (atonal bHLH transcription factor 7)
- B3GALNT2 (beta-1,3-N-acetylgalactosaminyltransferase 2)
- B3GLCT (beta 3-glucosyltransferase)
- B3GNT1
- B9D1 (B9 domain containing 1)
- BCOR (BCL6 corepressor)
- BMP4 (bone morphogenetic protein 4)
- C12orf57 (chromosome 12 open reading frame 57)
- CC2D2A (coiled-coil and C2 domain containing 2A)
- CCDC22 (CCC complex scaffolding subunit CCDC22)
- CEP290 (centrosomal protein 290)
- CEP41 (centrosomal protein 41)
- CHD7 (chromodomain helicase DNA binding protein 7)
- COL4A1 (collagen type IV alpha 1 chain)
- CPLANE1 (ciliogenesis and planar polarity effector complex subunit 1)
- CRPPA (CDP-L-ribitol pyrophosphorylase A)
- CRYAA (crystallin alpha A)
- CRYBA4 (crystallin beta A4)
- CRYBB1 (crystallin beta B1)
- CRYBB2 (crystallin beta B2)
- CRYGC (crystallin gamma C)
- CRYGD (crystallin gamma D)
- CSPP1 (centrosome and spindle pole associated protein 1)
- DHCR7 (7-dehydrocholesterol reductase)
- ERF (ETS2 repressor factor)
- FAM111A (FAM111 trypsin like peptidase A)
- FGF3 (fibroblast growth factor 3)
- FGFR2 (fibroblast growth factor receptor 2)
- FKRP (fukutin related protein)
- FKTN (fukutin)
- FLNA (filamin A)
- GDF3 (growth differentiation factor 3)
- GJA8 (gap junction protein alpha 8)
- GMPPA (GDP-mannose pyrophosphorylase A)
- GNAQ (G protein subunit alpha q)
- HCCS (holocytochrome c synthase)
- HRAS (HRas proto-oncogene, GTPase)
- IGBP1 (immunoglobulin binding protein 1)
- INPP5E (inositol polyphosphate-5-phosphatase E)
- KCTD1 (potassium channel tetramerization domain containing 1)
- KIF7 (kinesin family member 7)
- KIFBP (kinesin family binding protein)
- KRAS (KRas proto-oncogene, GTPase)
- LARGE1 (LARGE xylosyl- and glucuronyltransferase 1)
- LETM1 (leucine zipper and EF-hand containing transmembrane protein 1)
- LRP2 (LDL receptor related protein 2)
- MAF (MAF bZIP transcription factor)
- MBTPS2 (membrane bound transcription factor peptidase, site 2)
- MKS1 (MKS transition zone complex subunit 1)
- NAA10 (N-alpha-acetyltransferase 10, NatA catalytic subunit)
- NELFA (negative elongation factor complex member A)
- NOTCH2 (notch receptor 2)
- NPHP1 (nephrocystin 1)
- NSD2 (nuclear receptor binding SET domain protein 2)
- OFD1 (OFD1 centriole and centriolar satellite protein)
- PAX6 (paired box 6)
- PDE6D (phosphodiesterase 6D)
- POLR1C (RNA polymerase I and III subunit C)
- POLR1D (RNA polymerase I and III subunit D)
- POMGNT1 (protein O-linked mannose N-acetylglucosaminyltransferase 1 (beta 1,2-))
- POMGNT2 (protein O-linked mannose N-acetylglucosaminyltransferase 2 (beta 1,4-))
- POMK (protein O-mannose kinase)
- POMT1 (protein O-mannosyltransferase 1)
- POMT2 (protein O-mannosyltransferase 2)
- PORCN (porcupine O-acyltransferase)
- PTCH1 (patched 1)
- PTCH2 (patched 2)
- RB1 (RB transcriptional corepressor 1)
- RPGRIP1L (RPGRIP1 like)
- RXYLT1 (ribitol xylosyltransferase 1)
- SALL1 (spalt like transcription factor 1)
- SALL2 (spalt like transcription factor 2)
- SALL4 (spalt like transcription factor 4)
- SEMA3E (semaphorin 3E)
- SHH (sonic hedgehog signaling molecule)
- SIX6 (SIX homeobox 6)
- SOX2 (SRY-box transcription factor 2)
- SRD5A3 (steroid 5 alpha-reductase 3)
- SUFU (SUFU negative regulator of hedgehog signaling)
- TBX22 (T-box transcription factor 22)
- TCOF1 (treacle ribosome biogenesis factor 1)
- TCTN1 (tectonic family member 1)
- TCTN2 (tectonic family member 2)
- TCTN3 (tectonic family member 3)
- TENM3 (teneurin transmembrane protein 3)
- TFAP2A (transcription factor AP-2 alpha)
- TMEM114 (transmembrane protein 114)
- TMEM138 (transmembrane protein 138)
- TMEM216 (transmembrane protein 216)
- TMEM231 (transmembrane protein 231)
- TMEM237 (transmembrane protein 237)
- TMEM67 (transmembrane protein 67)
- TSC1 (TSC complex subunit 1)
- TSC2 (TSC complex subunit 2)
- VPS13B (vacuolar protein sorting 13 homolog B)
- VSX2 (visual system homeobox 2)
- WASHC5 (WASH complex subunit 5)
- WNT3 (Wnt family member 3)
- YAP1 (Yes1 associated transcriptional regulator)
- ZEB2 (zinc finger E-box binding homeobox 2)
- ZNF423 (zinc finger protein 423)
